Hyperinsulinemic hypoglycemia familial 3
Homo sapiens, Enrichr library Rare Diseases GeneRIF ARCHS4 Predictions

Set type: genes associated with a disease
Resource: https://www.ncbi.nlm.nih.gov/gene/about-generif

Genes (200):
FABP1, BPIFB2, AGFG2, SLC7A8, ASGR1, MOGAT2, GAD2, EPCAM, TMEM37, PCYT2, CREB3L3, TMED6, ARHGEF16, SURF4, APOM, ABCG8, CASR, SCGN, SLC37A4, HYAL1, FGA, MST1P2, UGT2B7, F2, PAH,
ERBB3, RAP1GAP, UGT2B10, ITIH2, ELAPOR1, HADH, F7, KCNK16, APOA2, STBD1, MLXIPL, A1CF, G6PC2, F10, NR1H4, GOLT1A, SCG3, FGFR4, GJB1, SLC38A3, SLC25A34, AMBP, ITIH3, F11, RGN,
PDZK1, FAM3B, MTTP, GDA, FAM47E-STBD1, TM4SF5, CHGB, RBP4, SLC13A5, PARM1, IGFBP1, ERO1B, UCN3, MAFA, QPCT, PPM1H, UGT2A3, APOC3, MGST2, ALDH4A1, PCSK2, INS-IGF2, ACAT1, MAT1A, SLC7A2,
SERPIND1, IAPP, RP11-407N17.3, ADH6, CIROZ, CPB2, ABCC6, ADCYAP1, CHDH, PTPRN, C2orf72, GPX2, FXYD2, LRP5, TRIM15, ORM2, C4A, NKX2-2, HEPACAM2, MYH14, FGG, C3, CFB, TF, CYP4F12,
AHSG, SARDH, ABCC8, SYT7, ANG, FGL1, SEMA4G, GPC3, SSR4, VWA5B2, ENTPD5, SERPINA1, KHK, EPS8L2, PROC, FMO5, HNF4A, APOH, SLC38A4, G6PC1, FGB, GNAS, EHHADH, SYNGR4, PDX1,
GC, POR, RP11-903H12.5, NPC1L1, SLC5A9, NR0B2, SCG5, HLF, MST1, VIL1, NR1I2, MNX1, PTPRH, SHISAL2B, INS, C2, PCSK1, ABCG5, TPD52, TSPYL1, PTPRN2, PRODH2, HGD, F5, WFS1,
AGT, RTKN, CPE, COL27A1, PAPSS2, CMTM4, GPT2, C5, CFI, SLC39A5, ISX, C1orf115, GPX3, APOC4-APOC2, SERPINA5, PCK2, SERPINF2, RNF128, ASGR2, GLYCTK, APOB, MYO1D, SLC30A8, ALB, SMLR1,
SLC39A14, ABCC2, EPHX2, FTCD, DUSP9, RAB17, EPS8L3, PIGZ, HPN, EPB41L4B, PCK1, PIPOX, C4B_2, CES2, SERPINA7, GLTPD2, SEC16B, DEPP1, USH1C, MAN1A1, PTPN3, SELENOP, PFKFB2, RRBP1, SLC2A2
